Organism: Xenopus laevis
Source: Alliance of Genome Resources disease annotations
Evidence codes: IEA electronic annotation

Associated genes (2):
- h3-3b.S (H3.3 histone B S homeolog): implicated via orthology, IEA based on H3-3B (Hsa)
- h3-3b.L (H3.3 histone B L homeolog): implicated via orthology, IEA based on H3-3B (Hsa)

Disease: Bryant-Li-Bhoj neurodevelopmental syndrome 2
A Bryant-Li-Bhoj neurodevelopmental syndrome that is characterized predominantly by moderate to severe global developmental delay with impaired intellectual development, poor or absent speech, and delayed motor milestones nd that has material basis in heterozygous mutation in the H3F3B gene on chromosome 17q25.
Identifier: DOID:0051012
Synonyms: BRYLIB2
Parent terms: is a Bryant-Li-Bhoj neurodevelopmental syndrome
